Organism: Homo sapiens
Source: Enrichr library Cancer Cell Line Encyclopedia
Set type: genes highly expressed in a cancer cell line relative to other lines
Resource: https://portals.broadinstitute.org/ccle/home

Genes (252):
ABCD2, ACACB, ADAM29, AGBL3, AGT, ALDH1L2, AMELY, AMPD1, ANKDD1A, ANKMY1, ANKRD12, ANKRD36BP2, ANP32D, ARHGAP20, ARHGAP28, ATF5, ATXN2L, AZGP1, B4GALT3, BARX2, BASP1-AS1, BCL2, BCL2L11, BMP6, BPI,
C21orf91-OT1, C2CD2L, C6orf163, CCDC110, CCDC148, CCDC163, CCDC7, CCDC78, CCPG1, CCR10, CCR2, CDH10, CFAP44, CFAP47, CFAP54, CISD2, CLCN4, CLEC4G, CLIC2, CNOT6L, COL4A3, CPEB3, CTNNA2, CYLC2, CYTIP,
DCAF4L2, DCC, DDX53, DEFB129, DENND2C, DERL3, DMBX1, DNAJC4, DTWD1, EIF2AK3, ELAC1, EPHA6, ERC2-IT1, ERMN, ERN1, FAM133A, FBH1, FECH, FEZF2, FLJ25758, FLJ32790, FOXH1, FOXP2, FRZB, FUT9,
GABRG1, GARIN6, GAS2, GBP5, GLIS1, GLRA3, GMPPB, GPLD1, GPR155, GPR63, GPRC5D, HEMGN, HSD17B8, HTR2C, HYKK, HYOU1, ICAM4, IFNA10, IGHM, IGKC, IL10RA, IL12RB1, IL12RB2, IL2, INGX,
INHBE, INPP4A, INSR, IRF4, ITM2A, JCHAIN, KCNK12, KCNT2, KCNV1, KDSR, KIAA1328, KLHL4, LAMP5, LARP1B, LELP1, LGALS14, LIME1, LINC00324, LMAN1, LMBRD2, LOC100129196, LOC100129476, LOC100130100, LOC100130275, LOC100287177,
LOC100287598, LOC100505549, LOC100505760, LOC100506251, LOC100506433, LOC100506730, LOC100506834, LOC100507193, LOC100507321, LOC100507360, LOC100507603, LOC100652856, LOC254559, LOC282980, LOC283143, LOC285972, LOC286184, LOC286370, LOC645188, LOC730184, LOC731789, LRRC14, LY9, MAGEB6, MAGEC1,
MALRD1, MAN1C1, MANEA, MEI1, MEX3C, MFSD11, MIR600HG, MKX, MMP16, MORC1, MST1, MTDH, MYBPC2, MYO18B, MZB1, NARS1, NEURL2, NR1I3, NUDT9P1, NXPH1, NXPH4, ODAD3, PAAF1, PAOX, PCDH12,
PCDH20, PCGEM1, PDK1, PGAM2, PGGHG, PHYHD1, PIGN, PKHD1L1, PLD4, POLR2J4, PPP4R3C, PRB4, PRDM1, PRSS1, PRSS3P2, RAB26, RELCH, RELN, RNF103, RPH3A, RPS6KL1, RTN3, RUFY3, RUNX1T1, SEC11C,
SEL1L, SHMT2, SLAMF7, SLC10A7, SLC22A31, SLC22A9, SLC25A42, SLC33A1, SLC6A9, SLCO1B1, SLCO5A1, SND1-IT1, SPACA3, SPCS2, SPCS3, ST3GAL6, ST8SIA2, STK32A, STT3A, SVOP, TAS2R10, TBCEL, TCF24, TENT5C, TEX56P,
TMED10, TNFRSF17, TNFRSF18, TNP2, TP53INP1, TRBV7-8, TRIM55, TSPYL2, TXNDC11, TXNL1, UBE2J1, UGT2B17, UNC13C, UTP3, VN1R1, VPS4B, WDR7, XK, ZFTRAF1, ZNF252P, ZNF275, ZNF34, ZNF37BP, ZNF479, ZNF681,
ZNF852, ZZEF1

Gene set: SKMM2 HAEMATOPOIETIC AND LYMPHOID TISSUE
